cortisol dehydrogenase (NADP+) activity
Danio rerio, Gene Ontology annotations

Catalysis of the reaction: cortisol + NADP+ = cortisone + NADPH + H+.

Identifier: GO:0102196
Parent terms: is a 11-beta-hydroxysteroid dehydrogenase (NADP+) activity
Aspect: molecular function
Evidence codes: IEA electronic annotation; ISS sequence or structural similarity

Genes annotated directly (1):
- hsd11b1la (hydroxysteroid 11-beta dehydrogenase 1 like a): enables, ISS; IEA
